Set: cardiolipin binding
Species: Homo sapiens
Database: Harmonizome dataset GO Molecular Function Annotations 2023
Description: Interacting selectively and non-covalently with cardiolipin. (Gene Ontology, GO_1901612)
Link: http://amigo.geneontology.org/amigo/term/GO:1901612
Set type: molecular function
Association: gene-molecular function associations from curated gene annotations
Measurement: association by literature curation

Genes (10):
RPE65, GSDMD, GSDME, UQCC3, NME4, MME, OPA1, STOML2, PLEKHN1, UCP1
